Organism: Bos taurus
Source: Gene Ontology annotations
Aspect: biological process
Evidence codes: IEA electronic annotation

Genes annotated directly (2):
- COL5A1 (collagen type V alpha 1 chain): involved in, IEA
- COL5A2 (collagen type V alpha 2 chain): involved in, IEA

Further genes annotated to more specific terms (1):
MESP1

GO term: negative regulation of endodermal cell differentiation
Any process that stops, prevents or reduces the frequency, rate or extent of endodermal cell differentiation.
Identifier: GO:1903225
Synonyms: down regulation of endoderm cell differentiation; down regulation of endodermal cell differentiation; down-regulation of endoderm cell differentiation; down-regulation of endodermal cell differentiation; downregulation of endoderm cell differentiation; downregulation of endodermal cell differentiation
Parent terms: is a negative regulation of cell differentiation; is a regulation of endodermal cell differentiation
Regulates: negatively regulates endodermal cell differentiation
Child terms with annotated genes: negative regulation of endodermal cell fate specification (1)
